Organism: Homo sapiens
Source: Human Phenotype Ontology gene annotations

Genes with this phenotype in their diseases (13):
- ARL3 (ARF like GTPase 3): retinitis pigmentosa 83 (OMIM:618173, 2/3)
- ARSK (arylsulfatase family member K): mucopolysaccharidosis, type 10 (OMIM:619698, 2/4)
- CTNNB1 (catenin beta 1): Familial exudative vitreoretinopathy (ORPHA:891, occasional)
- FZD4 (frizzled class receptor 4): exudative vitreoretinopathy 1 (OMIM:133780, 8/12); Familial exudative vitreoretinopathy (ORPHA:891, occasional)
- GON4L (gon-4 like): Li-Takada-Miyake syndrome (OMIM:621212, 1/1)
- HLA-A (major histocompatibility complex, class I, A): Birdshot chorioretinopathy (ORPHA:179, frequent)
- LRP5 (LDL receptor related protein 5): exudative vitreoretinopathy 1 (OMIM:133780, 8/12); Familial exudative vitreoretinopathy (ORPHA:891, occasional)
- NDP (norrin cystine knot growth factor NDP): Familial exudative vitreoretinopathy (ORPHA:891, occasional)
- P3H2 (prolyl 3-hydroxylase 2): myopia, high, with cataract and vitreoretinal degeneration (OMIM:614292, 5/13)
- PAK2 (p21 (RAC1) activated kinase 2): Knobloch syndrome 2 (OMIM:618458, 1/2)
- TSPAN12 (tetraspanin 12): Familial exudative vitreoretinopathy (ORPHA:891, occasional)
- TTR (transthyretin): ATTRV30M amyloidosis (ORPHA:85447, frequent)
- ZNF408 (zinc finger protein 408): Familial exudative vitreoretinopathy (ORPHA:891, occasional)

Phenotype: Vitreous floaters
Deposits of various size, shape, consistency, refractive index, and motility within the eye's vitreous humor, which is normally transparent.
Identifier: HP:0100832
Synonyms: Eye floaters; Flitting flies; Mouches volantes; Myodeopsia; Myodesopsia; Spots in front of eyes
Parent terms: is a Abnormal vitreous humor morphology; is a Entoptic phenomenon
